Organism: Rattus norvegicus
Source: Gene Ontology annotations
Aspect: biological process
Evidence codes: IBA biological aspect of ancestor; IDA direct assay; IEA electronic annotation; IEP expression pattern; ISO sequence orthology

Genes annotated directly (3):
- Trpa1 (transient receptor potential cation channel, subfamily A, member 1): involved in, IDA PMID:20881114
- Adcy10 (adenylate cyclase 10): involved in, IBA; IEA; ISO
- Phox2b (paired-like homeobox 2b): involved in, IEP PMID:19036978

GO term: cellular response to carbon dioxide
Any process that results in a change in state or activity of a cell (in terms of movement, secretion, enzyme production, gene expression, etc.) as a result of a carbon dioxide (CO2) stimulus.
Identifier: GO:0071244
Parent terms: is a response to carbon dioxide; is a cellular response to oxygen-containing compound
